Gene list: neuron projection maintenance
Species: Homo sapiens
Database: Harmonizome dataset GO Biological Process Annotations 2023
Link: http://amigo.geneontology.org/amigo/term/GO_1990535
Set type: biological process
Association: gene-biological process associations from curated gene annotations
Measurement: association by literature curation

Genes (11):
- ABCD2 (ATP binding cassette subfamily D member 2)
- PSEN1 (presenilin 1)
- KIFBP (kinesin family binding protein)
- DCTN1 (dynactin subunit 1)
- ABCD1 (ATP binding cassette subfamily D member 1)
- ATP1A3 (ATPase Na+/K+ transporting subunit alpha 3)
- INSR (insulin receptor)
- MAP1A (microtubule associated protein 1A)
- INS (insulin)
- APP (amyloid beta precursor protein)
- PRNP (prion protein (Kanno blood group))
